Set: hermaphrodite germ-line sex determination (GO:0040021)
Species: Caenorhabditis elegans
Database: WormEnrichr library GO Biological Process AutoRIF Predicted zscore
Set type: genes predicted for the term from their co-expression with genes already linked to it

Genes (200):
aap-1, act-2, age-1, ani-1, apc-1, apc-17, apr-1, ari-1.4, aspm-1, athp-1, athp-2, bltp-2, brc-1, brf-1, bub-3, C08F8.3, C32D5.10, C34C12.2, C49F5.6, C50B6.3, C50F2.2, capg-1, ccep-97, cdc-5L, cdl-1,
cdt-2, ced-9, cfp-1, chk-1, citk-2, clsp-1, csb-1, ctf-4, cyb-1, cyk-4, D1044.6, D2030.8, daf-18, dcap-2, dna-2, dnsn-1, dog-1, dpl-1, drsh-1, dscc-1, dsh-2, efl-1, emb-5, ergo-1, eri-1,
evl-18, F10E9.3, F23D12.2, F26G1.1, F46B6.5, F59E12.9, fcd-2, gei-6, gldr-2, gln-6, glp-1, gon-14, gon-4, gsox-1, H04D03.2, hcp-1, hcp-2, hcp-4, hcp-6, him-1, him-17, hira-1, hrpf-2, hrpk-2, hsr-9,
icp-1, ifet-1, ints-7, isw-1, jhdm-1, jmjd-2, K09E3.7, kin-18, kle-2, klp-19, knl-2, lag-1, lex-1, lin-13, lin-35, lin-54, lin-65, lsd-1, mbtr-1, mcm-10, mcm-3, mcm-4, mcm-7, meg-2, mei-1,
mel-28, mes-1, mes-4, mig-5, mip-2, mlh-1, mre-11, mrg-1, mut-7, nasp-2, nefr-1, nmy-2, nop-1, npp-10, npp-14, npp-15, npp-21, npp-3, npp-8, nrd-1, nyn-2, orc-1, orc-4, pbrm-1, pcmd-1,
phf-10, picc-1, pig-1, plk-1, pola-1, pold-1, pole-1, pqe-1, pqn-59, prp-8, R119.1, rad-51, rcor-1, rfc-1, rfc-3, rga-3, rha-1, rict-1, rif-1.1, rmh-1, rsa-2, rtfo-1, sas-6, scc-1, scc-3,
set-21, set-24, set-25, set-5, sftb-1, sgo-1, sin-3, smc-3, smc-4, smc-5, smc-6, smgl-2, sna-2, snpc-1.2, snpc-4, spd-2, spr-5, sqv-5, srgp-1, sumv-1, sup-17, sur-2, swsn-2.2, swsn-7, T24D1.2,
tbc-2, tbp-1, thoc-2, tim-1, top-2, trcs-2, trr-1, ubr-5, ulp-1, ulp-2, unc-59, unc-71, usp-48, vrk-1, W03C9.2, wapl-1, wdr-5.3, wee-1.3, xpo-1, Y119C1A.1, Y24F12A.1, ythc-2, zen-4, ztf-8, zyg-9
